# ESCRT II complex

Organism: Arabidopsis thaliana
Source: Gene Ontology annotations
Aspect: cellular component
Evidence codes: IBA biological aspect of ancestor; IEA electronic annotation; ISS sequence or structural similarity

An endosomal sorting complex required for transport and functions downstream of ESCRT I complex. It consists of the class E vacuolar protein sorting (Vps) proteins and is required for the membrane recruitment of ESCRT III complex and binds to ubiquitinated cargoes.

Genes annotated directly (4):
- AT3G31960 (miscRNA): part of, IEA; IBA
- AT5G04920 (EAP30/Vps36 family protein): part of, IEA; IBA; ISS PMID:17090720
- VPS22 (EAP30/Vps36 family protein): part of, IEA; IBA; ISS PMID:17090720
- VPS25 (E2F/DP family winged-helix DNA-binding domain-containing protein): part of, IEA; IBA; ISS PMID:17090720

Identifier: GO:0000814
Parent terms: is a ESCRT complex; is a membrane protein complex; part of endosome membrane
